Organism: Candida dubliniensis CD36
Source: Gene Ontology annotations
Aspect: biological process
Evidence codes: IEA electronic annotation

Genes annotated directly (3):
- YPT31 (Rab family GTPase): acts upstream of or within, IEA
- CMD1 (calmodulin): acts upstream of or within, IEA
- CD36_29310 (centrin): acts upstream of or within, IEA

GO term: protein localization to meiotic spindle pole body
A process in which a protein is transported to, or maintained in, a location within a meiotic spindle pole body.
Identifier: GO:1902441
Synonyms: protein localisation in meiotic spindle pole body; protein localisation to meiotic spindle pole body; protein localization in meiotic spindle pole body; protein location to meiotic spindle pole body
Parent terms: is a protein localization to spindle pole body; part of meiotic spindle pole body organization
